Organism: Schizosaccharomyces pombe
Source: PomBase single-locus phenotype annotations

Genes whose perturbation gives this phenotype (2):
- mal3 (microtubule-binding protein Mal3): mal3delta (deletion, microscopy) PMID:23755176
- tht1 (nuclear membrane protein Tht1): tht1-1 (partial_amino_acid_deletion, Not assayed or wild type, microscopy) PMID:9442101

Further genes annotated to more specific terms (2):
fus1 shk2

Phenotype: abolished nuclear fusion during mating
A cellular process phenotype in which karyogamy involved in conjugation with cellular fusion does not occur.
Identifier: FYPO:0000511
Synonyms: abolished nuclear fusion during conjugation; absent nuclear fusion during mating; karyogamy abolished; karyogamy involved in conjugation with cellular fusion abolished; nuclear fusion during mating abolished
Parent terms: is a abnormal nuclear fusion during mating
Child terms with annotated genes: transient cell fusion during mating followed by meiotic cell cycle entry and sporulation (2)
